Relations of Homo sapiens GTDC1 in MSigDB transcription factor motif sets, through Pathway Commons

GTDC1 has its expression controlled by FOXO4; MYOD1; TAL1; TCF3; TCF4.